Organism: Xenopus tropicalis
Source: Gene Ontology annotations
Aspect: cellular component
Evidence codes: IBA biological aspect of ancestor; IEA electronic annotation

Genes annotated directly (2):
- srp9: part of, IBA
- srp19: part of, IBA

Genes annotated directly: part of, IEA; IBA (4):
srp54, srp14, srp72, srp68

GO term: signal recognition particle, endoplasmic reticulum targeting
A ribonucleoprotein particle of 325 kDa composed of a 7S (300 nucleotide) RNA molecule and a complex of six different polypeptides. This binds both to the N-terminal signal peptide for proteins destined for the endoplasmic reticulum as they emerge from the large ribosomal subunit and also to the ribosome. This binding arrests further translation thereby preventing the proteins from being released into the cytosol. The SRP-ribosome complex then diffuses to the endoplasmic reticulum where it is bound to the signal recognition particle receptor, which allows resumption of protein synthesis and facilitates the passage of the growing polypeptide chain through the translocon. Through a process involving GTP hydrolysis, the SRP-SRP receptor complex dissociates and SRP returns to the cytosol. Of the six polypeptides of SRP the 54 kDa subunit (SRP54) is the central player. It contains an N-terminal GTPase domain and a C-terminal domain that binds directly to the signal peptide and the SRP RNA. Examples of this component are found in Mus musculus, Saccharomyces cerevisiae and Arabidopsis thaliana.
Identifier: GO:0005786
Synonyms: signal sequence receptor complex; SRP
Parent terms: is a signal recognition particle
